# regulation of neuron projection regeneration

Organism: Mus musculus
Source: Gene Ontology annotations
Aspect: biological process
Evidence codes: IMP mutant phenotype

Any process that modulates the rate, frequency or extent of neuron projection regeneration, the regrowth of neuronal processes such as axons or dendrites following their loss or damage.

Genes annotated directly (1):
- Prrx1 (paired related homeobox 1): acts upstream of or within, IMP PMID:23447615

Further genes annotated to more specific terms (44):
Ndel1 Rtn4 Inpp5f Thy1 Lrp1 Fignl2 Ptn Pum2 Epha4 Diaph1 Map2k1 Flna Pten Cers2 Map4k4 Klf4 Nrg1 D130043K22Rik Bdnf Ntrk3 Ptprf Scarf1 Braf Kremen1 Cntf
Hgf Rtca Map2k2 Trpv1 Ptprs Rtn4r Stk24 Fkbp1b Diaph2 Igf1r Xylt1 Omg Neo1 Tnr Rgma Adam17 Grn Rtn4rl1 Lrig2

Identifier: GO:0070570
Parent terms: is a regulation of neuron projection development; is a regulation of developmental process; is a regulation of cellular response to stress
Regulates: regulates neuron projection regeneration
Child terms with annotated genes: regulation of axon regeneration (39); negative regulation of neuron projection regeneration (22); positive regulation of neuron projection regeneration (17)
